GO term: salicylic acid mediated signaling pathway
Species: Drosophila melanogaster
Database: Gene Ontology annotations
Description: The series of molecular signals mediated by salicylic acid.
Identifier: GO:0009863
Synonyms: salicylic acid mediated signal transduction; salicylic acid mediated signalling pathway; salicylic acid-mediated signaling pathway
Parent terms: is a signal transduction; part of cellular response to salicylic acid stimulus
Aspect: biological process
Evidence codes: IEA electronic annotation

Genes annotated directly (1):
- Syx16 (Syntaxin 16): involved in, IEA
